# regulation of gastric acid secretion

Organism: Mus musculus
Source: Gene Ontology annotations
Aspect: biological process
Evidence codes: IMP mutant phenotype

Any process that modulates the rate frequency or extent of gastric secretion. Gastric secretion is the regulated release of gastric acid (hydrochloric acid) by parietal or oxyntic cells during digestion.

Genes annotated directly (2):
- Hip1r (huntingtin interacting protein 1 related): involved in, IMP PMID:18535670
- Kcnq1 (potassium voltage-gated channel, subfamily Q, member 1): involved in, IMP PMID:16314573; IMP PMID:19491250

Further genes annotated to more specific terms (5):
- Gpr39 (G protein-coupled receptor 39)
- Nmu (neuromedin U)
- Ptger3 (prostaglandin E receptor 3 (subtype EP3))
- Sct (secretin)
- Tff2 (trefoil factor 2 (spasmolytic protein 1))

Identifier: GO:0060453
Parent terms: is a regulation of digestive system process; is a regulation of secretion
Regulates: regulates gastric acid secretion
Child terms with annotated genes: negative regulation of gastric acid secretion (5); regulation of gastrin-induced gastric acid secretion (2)
